Leiurus quinquestriatus quinquestriatus: curated Gene Ontology annotations
Source: UniProt-GOA
Evidence codes: EXP inferred from experiment

extracellular region (cellular component, GO:0005576)
- P45661 (Leiurutoxin-3): located in, EXP PMID:1280139
- P19855 (Beta-insect depressant toxin LqqIT2): located in, EXP PMID:2029523; located in, EXP PMID:2311768; located in, EXP PMID:8431601
- P45639 (Chlorotoxin): located in, EXP PMID:8383429
- P01489 (Alpha-toxin Lqq4): located in, EXP PMID:37501371
- P01481 (Alpha-mammal toxin Lqq5): located in, EXP PMID:658402
- P19856 (Beta-insect excitatory toxin LqqIT1): located in, EXP PMID:2311768
